Gene set: Ritanserin
Species: Homo sapiens
Database: Harmonizome dataset CTD Gene-Chemical Interactions
Description: A thiazolopyrimidine that is 5H-[1,3]thiazolo[3,2-a]pyrimidin-5-one which is substituted at position 7 by a methyl group and at position 6 by a 2-{4-[bis(4-fluorophenyl)methylidene]piperidin-1-yl}ethyl group. A potent and long-acting seratonin (5-hydroxytryptamine, 5-HT) antagonist of the subtype 5-HT2 (Ki = 0.39 nM), it is used in the treatment of a variety of disorders including anxiety, depression and schizophrenia. It has little sedative action. (Chemical Entities of Biological Interest Ontology, CHEBI_64195)
Link: http://ctdbase.org/detail.go?type=chem&acc=D016713
Set type: chemical
Association: gene-chemical associations by manual literature curation
Measurement: association by literature curation

Genes (4):
HTR7, KCNH2, SOX17, HTR2B
